Organism: Mus musculus
Source: Mouse Genome Informatics, Mammalian Phenotype annotations of single-gene genotypes

Genes whose perturbation gives this phenotype (63):
- Mks1 (MKS transition zone complex subunit 1): Mks1<tm1a(EUCOMM)Wtsi>/Mks1<tm1a(EUCOMM)Wtsi> PMID:23454480
- Cyp2c70 (cytochrome P450, family 2, subfamily c, polypeptide 70): Cyp2c70<em1Sjka>/Cyp2c70<em1Sjka> PMID:35934110
- Rela (Rela proto-oncogene, NFKB subunit): Rela<tm2.1Gho>/Rela<tm2.1Gho> PMID:20713516
- Ces2a (carboxylesterase 2A): Ces2a<tm1(KOMP)Vlcg>/Ces2a<tm1(KOMP)Vlcg> PMID:37059417
- Entpd1 (ectonucleoside triphosphate diphosphohydrolase 1): Entpd1<tm1Rdr>/Entpd1<tm1Rdr> PMID:10470077
- Alms1 (ALMS1, centrosome and basal body associated): Alms1<foz>/Alms1<foz> PMID:16516152
- Ltbp1 (latent transforming growth factor beta binding protein 1): Ltbp1<tm1Rawe>/Ltbp1<tm1Rawe> PMID:17950478
- Rbm7 (RNA binding motif protein 7): Rbm7<em1Aki>/Rbm7<em1Aki> PMID:32187520
- Rnf139 (ring finger protein 139): Rnf139<tm1(KOMP)Wtsi>/Rnf139<tm1(KOMP)Wtsi> PMID:26319415
- Mir122 (microRNA 122): Mir122<tm1.1Kgh>/Mir122<tm1.1Kgh> PMID:22820288; Mir122<tm1.1Apts>/Mir122<tm1.1Apts> PMID:22820290
- S100a16 (S100 calcium binding protein A16): S100a16<em1.1Gpt>/S100a16<+> PMID:35914619
- Ldlr (low density lipoprotein receptor): Ldlr<tm1Her>/Ldlr<tm1Her> PMID:21690266
- Abcb4 (ATP-binding cassette, sub-family B member 4): Abcb4<tm1Bor>/Abcb4<tm1Bor> PMID:25478810; Abcb4<tm1Bor>/Abcb4<tm1Bor> PMID:23545228; Abcb4<tm1Bor>/Abcb4<tm1Bor> PMID:20921947
- Il5 (interleukin 5): Il5<tm1Kopf>/Il5<tm1Kopf> PMID:16495517
- Gbe1 (1,4-alpha-glucan branching enzyme 1): Gbe1<tm2.1Hoa>/Gbe1<tm2.1Hoa> PMID:26385640
- Nadk2 (NAD kinase 2, mitochondrial): Nadk2<tm1a(EUCOMM)Wtsi>/Nadk2<tm1a(EUCOMM)Wtsi> PMID:28923496
- Mc4r (melanocortin 4 receptor): Mc4r<tm1Lowl>/Mc4r<tm1Lowl> PMID:21906580; Mc4r<tm1Matsu>/Mc4r<tm1Matsu> PMID:31990961
- Nos2 (nitric oxide synthase 2, inducible): Nos2<tm1Mrl>/Nos2<tm1Mrl> PMID:15567150
- Pygl: Pygl<tm1a(KOMP)Wtsi>/Pygl<tm1a(KOMP)Wtsi> PMID:31701076
- Plaur (plasminogen activator, urokinase receptor): Plaur<tm1Jld>/Plaur<tm1Jld> PMID:20466854
- Amfr (autocrine motility factor receptor): Amfr<Gt(IST12797A11)Tigm>/Amfr<Gt(IST12797A11)Tigm> PMID:25789613
- Pkhd1 (polycystic kidney and hepatic disease 1): Pkhd1<tm1Rbu>/Pkhd1<tm1Rbu> PMID:15830394; Pkhd1<tm1.1Ggg>/Pkhd1<tm1.1Ggg> PMID:17575307; Pkhd1<tm1Som>/Pkhd1<tm1Som> PMID:18202188; 5 more
- Lgals3 (lectin, galactose binding, soluble 3): Lgals3<tm1Ftl>/Lgals3<tm1Ftl> PMID:18637146
- Acot12 (acyl-CoA thioesterase 12): Acot12<em1Holi>/Acot12<em1Holi> PMID:37150501
- Tnip1 (TNFAIP3 interacting protein 1): Tnip1<tm1.1Pcoh>/Tnip1<tm1.1Pcoh> PMID:21606507
- Neu2 (neuraminidase 2): Neu2<em1Kyp>/Neu2<em1Kyp> PMID:35217678
- Hmox1 (heme oxygenase 1): Hmox1<tm1Poss>/Hmox1<tm1Poss> PMID:9380735
- Sirt3 (sirtuin 3): Sirt3<tm1.1Fwa>/Sirt3<tm1.1Fwa> PMID:21856199
- Pgrmc1 (progesterone receptor membrane component 1): Pgrmc1<em1Ejho>/Pgrmc1<em1Ejho> PMID:30356113
- Cbs (cystathionine beta-synthase): Cbs<tm1Unc>/Cbs<tm1Unc> PMID:15887121
- F5 (coagulation factor V): F5<tm2Dgi>/F5<tm2Dgi> PMID:11110695
- Ahr (aryl-hydrocarbon receptor): Ahr<tm1Gonz>/Ahr<tm1Gonz> PMID:7732381
- Relb (Relb proto-oncogene, NFKB subunit): Relb<tm1Brv>/Relb<tm1Brv> PMID:7834753; Relb<Tg(H2-K1/GH1)106Bri>/Relb<Tg(H2-K1/GH1)106Bri> PMID:1443055
- Anks6 (ankyrin repeat and sterile alpha motif domain containing 6): Anks6<tm1d(KOMP)Wtsi>/Anks6<tm1d(KOMP)Wtsi> PMID:32886109
- Golga2 (golgin A2): Golga2<tm1(KOMP)Vlcg>/Golga2<tm1(KOMP)Vlcg> PMID:29128360
- Orm2 (orosomucoid 2): Orm2<em1Bcgen>/Orm2<em1Bcgen> PMID:36050503
- Glmp (glycosylated lysosomal membrane protein): Glmp<Gt(P084H04)Wrst>/Glmp<Gt(P084H04)Wrst> PMID:24487409
- Plau (plasminogen activator, urokinase): Plau<tm1.1Bug>/Plau<tm1.1Bug> PMID:20466854; Plau<tm1Mlg>/Plau<tm1Mlg> PMID:20466854
- Aldob (aldolase B, fructose-bisphosphate): Aldob<tm1(KOMP)Vlcg>/Aldob<tm1(KOMP)Vlcg> PMID:25637246
- Ptcd1 (pentatricopeptide repeat domain 1): Ptcd1<tm1(KOMP)Vlcg>/Ptcd1<+> PMID:28835921
- Rpgrip1l (Rpgrip1-like): Rpgrip1l<tm1Urt>/Rpgrip1l<tm1Urt> PMID:17558409
- Plg (plasminogen): Plg<tm1Dco>/Plg<tm1Dco> PMID:7586361; Plg<tm1Dco>/Plg<tm1Dco> PMID:15333838; Plg<tm1.1Fjc>/Plg<tm1.1Fjc> PMID:20653841
- Lep (leptin): Lep<ob>/Lep<ob> PMID:22118645
- Agl (amylo-1,6-glucosidase, 4-alpha-glucanotransferase): Agl<tm1a(EUCOMM)Wtsi>/Agl<tm1a(EUCOMM)Wtsi> PMID:24613482
- Ift88 (intraflagellar transport 88): Ift88<Tg737Rpw>/Ift88<Tg737Rpw> PMID:8191288; Ift88<Tg737Rpw>/Ift88<Tg737Rpw> PMID:11773599
- Lepr (leptin receptor): Lepr<db>/Lepr<db> PMID:22118645
- Asah1 (N-acylsphingosine amidohydrolase 1): Asah1<tm1.2Geno>/Asah1<tm1.2Geno> PMID:29908121
- Proc (protein C): Proc<tm1Fjc>/Proc<tm1Fjc> PMID:9788960
- Cys1 (cystin 1): Cys1<cpk>/Cys1<cpk> PMID:11004214; Cys1<cpk>/Cys1<cpk> PMID:4032601; Cys1<cpk>/Cys1<+> PMID:8800407; 1 more
- Ncoa5 (nuclear receptor coactivator 5): Ncoa5<tm1Hxia>/Ncoa5<+> PMID:24332041
- Habp2 (hyaluronic acid binding protein 2): Habp2<tm1Lex>/Habp2<tm1Lex> PMID:22989567
- Bcs1l (BCS1 homolog, ubiquinol-cytochrome c reductase complex chaperone): Bcs1l<tm1.1Levp>/Bcs1l<tm1.1Levp> PMID:21274865; Bcs1l<tm1.1Levp>/Bcs1l<tm1.1Levp> PMID:28424480
- Mfsd1 (major facilitator superfamily domain containing 1): Mfsd1<tm1a(KOMP)Wtsi>/Mfsd1<tm1a(KOMP)Wtsi> PMID:31661432
- Xylt2 (xylosyltransferase II): Xylt2<tm1Meh>/Xylt2<tm1Meh> PMID:17517600
- Pkd2 (polycystin 2, transient receptor potential cation channel): Pkd2<tm1Som>/Pkd2<tm2Som> PMID:20093497
- Lrp6 (low density lipoprotein receptor-related protein 6): Lrp6<tm1Arma>/Lrp6<tm1Arma> PMID:25917329
- Rassf2 (Ras association (RalGDS/AF-6) domain family member 2): Rassf2<tm1Dlim>/Rassf2<tm1Dlim> PMID:22227519
- Serpine1 (serine (or cysteine) peptidase inhibitor, clade E, member 1): Serpine1<tm1Mlg>/Serpine1<tm1Mlg> PMID:17561000
- Hc (hemolytic complement): Hc<0>/Hc<0> PMID:15995705
- Pex1 (peroxisomal biogenesis factor 1): Pex1<tm1.1Hrw>/Pex1<tm1.1Hrw> PMID:31207289
- Tet2 (tet methylcytosine dioxygenase 2): Tet2<Gt(AN0709)Wtsi>/Tet2<+> PMID:21723201
- Mrps34 (mitochondrial ribosomal protein S34): Mrps34<m1Anu>/Mrps34<m1Anu> PMID:25816300
- Sidt2 (SID1 transmembrane family, member 2): Sidt2<tm1.1Hzha>/Sidt2<tm1.1Hzha> PMID:27233614

Phenotype: liver fibrosis
invasion of fibrous connective tissue into the liver, often resulting from inflammation or injury
Identifier: MP:0003333
Synonyms: hepatic fibrosis
Parent terms: is a abnormal liver morphology
